Organism: Danio rerio
Source: Gene Ontology annotations
Aspect: molecular function
Evidence codes: IBA biological aspect of ancestor; IEA electronic annotation; ISS sequence or structural similarity

Genes annotated directly (2):
- wars1 (tryptophanyl-tRNA synthetase 1): enables, IEA; ISS; IBA
- wars2 (tryptophanyl tRNA synthetase 2, mitochondrial): enables, IEA

GO term: tryptophan-tRNA ligase activity
Catalysis of the reaction: ATP + L-tryptophan + tRNA(Trp) = AMP + diphosphate + L-tryptophanyl-tRNA(Trp).
Identifier: GO:0004830
Synonyms: tryptophanyl-tRNA synthetase activity
Parent terms: is a aminoacyl-tRNA ligase activity
